FER (FER tyrosine kinase)
Homo sapiens, KEA3, PTMsigDB library

Content: substrates from PTMsigDB

Substrates (9):
AR, DPYSL2, EZR, FER, GAB1, JUP, MET, NSF, STAT3
